Curated gene-disease associations, DisGeNET
Organism: Homo sapiens

BARTTER SYNDROME, TYPE 4B: CLCNKA, CLCNKB
BARTTER SYNDROME, TYPE 4B, NEONATAL, WITH SENSORINEURAL DEAFNESS: CLCNKA, CLCNKB
BARTTER SYNDROME, TYPE 5, ANTENATAL, TRANSIENT: MAGED2
BASAL CELL CARCINOMA, SOMATIC: PTCH2
BASAL CELL CARCINOMA, SUSCEPTIBILITY TO, 1: PTCH1, RASA1
BASAL CELL CARCINOMA, SUSCEPTIBILITY TO, 7: TP53
BASAL GANGLIA CALCIFICATION, IDIOPATHIC, 4: PDGFRB
BASAL GANGLIA CALCIFICATION, IDIOPATHIC, 5: PDGFB
BASAL GANGLIA CALCIFICATION, IDIOPATHIC, 6: XPR1
BASAL LAMINAR DRUSEN (disorder): CFH
BASEL-VANAGAITE-SMIRIN-YOSEF SYNDROME: MED25
BENT BONE DYSPLASIA SYNDROME: FGFR2
BERNARD-SOULIER SYNDROME, TYPE A2, AUTOSOMAL DOMINANT: GP1BA
BESTROPHINOPATHY, AUTOSOMAL RECESSIVE: BEST1
BETHLEM MYOPATHY 2: COL12A1
BIETTI CRYSTALLINE CORNEORETINAL DYSTROPHY: CYP4V2
BILE ACID SYNTHESIS DEFECT, CONGENITAL, 5: ABCD3
BILE ACID SYNTHESIS DEFECT, CONGENITAL, 6: ACOX2
BIRBECK GRANULE DEFICIENCY: CD207
BIRK-LANDAU-PEREZ SYNDROME: SLC30A9
BLEEDING DISORDER, PLATELET-TYPE, 13, SUSCEPTIBILITY TO: TBXA2R
BLEEDING DISORDER, PLATELET-TYPE, 15: ACTN1
BLEEDING DISORDER, PLATELET-TYPE, 18: RASGRP2
BLEEDING DISORDER, PLATELET-TYPE, 19: PRKACG
BLEEDING DISORDER, PLATELET-TYPE, 20: SLFN14
BLEEDING DISORDER, PLATELET-TYPE, 21: FLI1
BLEPHAROCHEILODONTIC SYNDROME 1: CDH1
BLEPHAROPHIMOSIS, PTOSIS, AND EPICANTHUS INVERSUS (disorder): FOXL2
BLEPHAROSPASM, BENIGN ESSENTIAL, SUSCEPTIBILITY TO: DRD5
BLOOD GROUP--FROESE: SLC4A1
BLOOD GROUP--WALDNER TYPE: SLC4A1
BLOOD GROUP--WRIGHT ANTIGEN: SLC4A1
BODY COMPOSITION, BENEFICIAL: NR3C1
BODY MASS INDEX QUANTITATIVE TRAIT LOCUS 10: FFAR4
BODY MASS INDEX QUANTITATIVE TRAIT LOCUS 12 (disorder): PCSK1
BODY MASS INDEX QUANTITATIVE TRAIT LOCUS 14: FTO
BODY MASS INDEX QUANTITATIVE TRAIT LOCUS 16: SH2B1
BODY MASS INDEX QUANTITATIVE TRAIT LOCUS 18: MRAP2
BODY MASS INDEX QUANTITATIVE TRAIT LOCUS 4 (disorder): UCP2
BODY MASS INDEX QUANTITATIVE TRAIT LOCUS 9: MC3R
